regeneration
Mus musculus, Gene Ontology annotations

The regrowth of a lost or destroyed body part, such as an organ or tissue. This process may occur via renewal, repair, and/or growth alone (i.e. increase in size or mass).

Identifier: GO:0031099
Parent terms: is a anatomical structure development
Child terms with annotated genes: animal organ regeneration (68); neuron projection regeneration (37); tissue regeneration (81)
Aspect: biological process
Evidence codes: IMP mutant phenotype; ISO sequence orthology

Genes annotated directly (3):
- Bdnf (brain derived neurotrophic factor): involved in, ISO
- Nfib (nuclear factor I/B): acts upstream of or within, IMP PMID:32393888
- Nfix (nuclear factor I/X): acts upstream of or within, IMP PMID:32393888

Further genes annotated to more specific terms (179):
9630013A20Rik, Abcb1a, Abcb1b, Abcc1, Abcg2, Ace, Adh1, Adm, Akirin1, Angpt2, Anxa1, Apoa1, Apoa2, Apoa4, Apoa5, Apod, Apoh, Ascl3, Atic, Aurka, B4galnt2, Baat, Bak1, Bcl2, Bcl9,
Bex1, Bin3, Ca3, Cad, Ccl2, Ccn3, Ccna2, Ccnb1, Ccnd1, Cd81, Cd9, Cdkn1a, Cebpb, Cflar, Chl1, Cldn1, Cntf, Col6a1, Cpq, Cpt1a, Csnk2a1, Cspg5, Ctnna1, Cxcl12, Cxcl5,
Dag1, Dhfr, Dicer1, Dmd, Dysf, Egfr, Enpp1, Erbb2, Erbb4, Ezh1, Ezh2, F7, Fas, Fbxw10, Fgf10, Fkrp, Folr1, Fzd7, Fzd9, Gap43, Gas6, Gata1, Gata4, Gfap, Gfer,
Ggt1, Gja1, Gli1, Gli3, Gnat1, Gnat2, Gpx1, Gstp1, Hdgfl2, Hmox1, Ifrd1, Igf1, Igf2r, Igfbp1, Igsf10, Ihh, Il10, Il6, Isl1, Itpr1, Jak2, Jun, Klf5, Kpna1, Lamb2,
Large1, Lgr6, Lif, Lifr, Mag, Map1b, Mapk14, Mapk8ip3, Matn2, Mcub, Mdk, Med1, Mir489, Mir682, Mmp2, Mstn, mt-Cytb, Mtr, Mustn1, Myf6, Mymk, Mymx, Myod1, Nefh, Nefl,
Ninj1, Ninj2, Notch1, Nr0b2, Nrep, Omg, Pax7, Pcna, Pdx1, Phb1, Plau, Plg, Pnpt1, Postn, Ptch1, Ptgfrn, Ptn, Ptpn12, Ptprf, Ptpru, Rap1a, Reg1, Rpl32, Rps15, Rtn4rl2,
Selenon, Serpina10, Slc22a4, Slc22a5, Slc7a5, Slco1a6, Snhg15, Sox15, Srsf5, Sulf2, Synb, Tarbp2, Tat, Tgfb1, Tmem18, Tmem182, Tnc, Top1, Tspo, Ucp2, Ulk1, Upf2, Vps54, Vtn, Wnt1,
Wnt10b, Wnt7a, Xirp1, Yap1
